proline dipeptidase activity
Sus scrofa, Gene Ontology annotations

Catalysis of the reaction: H2O + a dipeptide with proline at the C-terminal = L-proline + a standard alpha amino acid.

Identifier: GO:0102009
Parent terms: is a dipeptidase activity
Aspect: molecular function
Evidence codes: IEA electronic annotation

Genes annotated directly (1):
- PEPD (peptidase D): enables, IEA
